Organism: Drosophila melanogaster
Source: FlyBase gene groups

Members (8):
loopin-1, S-Lap1, S-Lap2, S-Lap3, S-Lap4, S-Lap5, S-Lap7, S-Lap8

Gene group: Sperm leucyl aminopeptidases (S-LAP)
Identifier: FBgg0001497
Parent terms: subgroup of Metallo-type non-peptidase homologs (M-NPH); subgroup of Peptidase family m17 (M17)
